Organism: Rattus norvegicus
Source: Gene Ontology annotations
Aspect: molecular function
Evidence codes: IBA biological aspect of ancestor; IDA direct assay; IEA electronic annotation; ISO sequence orthology; ISS sequence or structural similarity

Genes annotated directly (12):
- Cr2: enables, ISO
- Syk (spleen associated tyrosine kinase): enables, IDA PMID:8071371
- Clec4d (C-type lectin domain family 4, member D): enables, ISO
- Igg-2a: enables, IBA
- Lyn (LYN proto-oncogene, Src family tyrosine kinase): enables, IDA PMID:8071371
- Tarm1: enables, ISO
- Igh-6: enables, IBA
- Jchain (joining chain of multimeric IgA and IgM): contributes to, IBA; IEA; ISO
- Fgr (FGR proto-oncogene, Src family tyrosine kinase): enables, ISS; ISO
- LOC134481532: enables, IDA PMID:22184119
- Fcgr2a: enables, IDA PMID:22184119
- ENSRNOG00000070986: enables, IBA

Genes annotated directly: enables, IEA; ISO (4):
Adam15, Adam28, Adam8, Fes

Further genes annotated to more specific terms (2):
Lgals3, Flna

GO term: immunoglobulin receptor binding
Binding to one or more specific sites on an immunoglobulin receptor molecule.
Identifier: GO:0034987
Parent terms: is a signaling receptor binding
Child terms with annotated genes: Fc-gamma receptor I complex binding (3)
